Organism: Caenorhabditis elegans
Source: Alliance of Genome Resources disease annotations
Evidence codes: IEA electronic annotation

Associated genes (2):
- clec-224 (C-type lectin domain-containing protein): marker via orthology, IEA based on KLRK1 (Hsa)
- ptp-2 (Tyrosine-protein phosphatase non-receptor type ptp-2): marker via orthology, IEA based on PTPN11 (Hsa), PTPN6 (Hsa)

Disease: anogenital venereal wart
A viral infectious disease that results in infection located in skin of vagina, cervix, uterus, anus, penis, scrotum, mouth, or throat, has material basis in human papillomaviruses (types 6 and 11), which are transmitted by direct contact with the skin during oral, genital, or anal sex with an infected partner. The infection has symptom anogenital warts.
Identifier: DOID:11168
Synonyms: anogenital human papilloma virus infectious disease; anogenital warts; condyloma acuminatum; Condylomata Acuminata; Genital Wart; Genital Warts
Parent terms: is a vaginal disease; is a penile disease; is a anus disease; is a skin papilloma; is a Viral Sexually Transmitted Diseases
